# MP_INSULIN_RESISTANCE

Organism: Mus musculus
Source: MSigDB 2026.2.Mm, Mammalian Phenotype Ontology

diminished effectiveness of insulin in lowering plasma glucose levels

Members (190):
2010003K11Rik, 4833411C07Rik, a, Abhd15, Acot12, Acsm3, Adipoq, Adipor1, Adipor2, Adra1b, Agap2, Agpat2, Agtrap, Aida, Akr1b7, Akt2, Aldh1b1, Alms1, Alx3, Angptl6, Ank2, Ankrd26, Apoc3, Appl1, Arfgef3,
Atm, Atp5if1, Baiap2l1, Becn2, Bscl2, C1ql4, C1qtnf1, C1qtnf12, C1qtnf9, C2cd5, Cav1, Cavin1, Ccar2, Cd38, Ceacam2, Cep19, Ces1g, Ces2a, Clock, Col5a3, Cort, Cpe, Cpt1c, Crebbp, Creld2,
Cspg4, Ctf1, Cthrc1, Cyp19a1, Cyth3, Dbh, Dcaf11, Ddit3, Eepd1, Ehmt2, Enho, Esr1, Fabp4, Fam13a, Fcor, Ffar4, Foxo1, Gck, Gckr, Gnas, Gpam, Gpr45, Grm8, Gt(ROSA)26Sor, Gys2,
Hadha, Hmga1, Hmgcr, Hrh3, Htr2c, Il11, Il1r1, Ins2, Insr, Irs1, Irs2, Isl1, Ism1, Kbtbd2, Kdm3a, Kmt2b, Lcmt1, Lcn2, Ldlr, Lep, Lepr, Letmd1, Lipa, Lipe, Lmna,
Lncenc1, Lnpep, Lpin1, Lrp5, Lrp6, Lztfl1, Mfap2, Mgat4a, Mir10b, Mir485, Mlxipl, Mss51, Mstn, mt-Tl1, Ncoa3, Ncoa5, Ncor2, Ninj2, Nos1, Nos3, Nqo1, Nucks1, Osmr, Otp, Otud3,
Pcsk1, Pde3b, Pdia6, Pdpk1, Pik3c2a, Pik3c2g, Pik3ca, Pik3cb, Pik3r1, Plaat3, Plin5, Plscr3, Pm20d1, Pnlip, Pnliprp1, Ppa1, Ppara, Pparg, Ppargc1b, Ppp1r3a, Ppp1r3c, Ppp2r2a, Prdx3, Prdx5, Prex2,
Prkaa2, Prkab2, Prkag2, Prlh, Prlhr, Ptcd1, Ralgapa1, Rapgef3, Rps6ka3, Serpina12, Serpina3c, Sesn2, Sh2b1, Sik2, Sim1, Sirt3, Slc2a4, Slc39a8, Slc6a19, Slu7, Snap25, Socs2, Sord, Steap4, Stx4a,
Stxbp3, Tbc1d4, Terf2ip, Thra, Tlr5, Tnfaip3, Tnni3k, Trarg1, Trib1, Trp53inp1, Trpc4ap, Wdfy2, Wdtc1, Wrn, Zeb1

Exact source: MP:0005331
